# 2-oxoglutaramate amidase activity

Organism: Escherichia coli K-12
Source: Gene Ontology annotations
Aspect: molecular function
Evidence codes: IBA biological aspect of ancestor; IDA direct assay

Catalysis of the reaction: 2-oxoglutaramate + H2O = 2-oxoglutarate + NH3.

Genes annotated directly (1):
- yafV (2-oxoglutaramate amidase): enables, IDA PMID:28373563; IBA

Identifier: GO:0106008
Parent terms: is a omega-amidase activity
